Organism: Mus musculus
Source: miEAA, miRBase Seed family mature

microRNAs (1):
- mmu-miR-6987-5p

microRNA set: GGGACAG
